Disease: otitis media
Species: Rattus norvegicus
Database: Alliance of Genome Resources disease annotations
Description: A otitis which involves inflammation of the middle ear.
Identifier: DOID:10754
Synonyms: A2ML1-RELATED CONDITION; COME/ROM; Middle Ear Inflammation; OMS
Parent terms: is a middle ear disease; is a Otitis
Child terms with annotated genes: mastoiditis (4); suppurative otitis media (3)
Evidence codes: IAGP association of genotype and phenotype; IEA electronic annotation; IEP expression pattern; IMP mutant phenotype

Associated genes (68):
- Rpl38-ps8 (ribosomal protein L38, pseudogene 8): implicated via orthology, IEA based on Rpl38 (Mmu)
- Flt1 (Fms related receptor tyrosine kinase 1): marker, IEP PMID:12875575
- Icam1 (intercellular adhesion molecule 1): marker via orthology, IEA based on ICAM1 (Hsa)
- Rpl38 (ribosomal protein L38): implicated via orthology, IEA based on Rpl38 (Mmu)
- Btc (betacellulin): marker, IEP PMID:12148846
- Cby1 (chibby 1, beta catenin antagonist): implicated via orthology, IEA based on Cby1 (Mmu)
- Tlr4 (toll-like receptor 4): marker via orthology, IEA based on TLR4 (Hsa)
- Muc5b (mucin 5B, oligomeric mucus/gel-forming): marker via orthology, IEA based on MUC5B (Hsa)
- Muc4 (mucin 4, cell surface associated): marker via orthology, IEA based on MUC4 (Hsa) | marker, IEP PMID:11576628
- Tlr7 (toll-like receptor 7): implicated via orthology, IEA based on TLR7 (Hsa)
- Tnf (tumor necrosis factor): marker, IEP PMID:22173336; IEP PMID:18524391
- Scnn1b (sodium channel epithelial 1 subunit beta): marker, IEP PMID:19732969
- Muc1 (mucin 1, cell surface associated): marker, IEP PMID:11576628
- Il1a (interleukin 1 alpha): marker, IEP PMID:18524391
- Eya4 (EYA transcriptional coactivator and phosphatase 4): implicated via orthology, IEA based on Eya4 (Mmu)
- Tgif1 (TGFB-induced factor homeobox 1): implicated via orthology, IEA based on Tgif1 (Mmu)
- Ctsk (cathepsin K): marker, IEP PMID:15179208
- Ifng (interferon gamma): marker via orthology, IEA based on IFNG (Hsa)
- Nos2 (nitric oxide synthase 2): marker, IEP PMID:18524391
- Tbx1 (T-box transcription factor 1): implicated via orthology, IEA based on Tbx1 (Mmu)
- Il6 (interleukin 6): implicated via orthology, IEA based on IL6 (Hsa) | marker, IEP PMID:11165648
- Ltf (lactotransferrin): implicated via orthology, IEA based on LTF (Hsa)
- Il10 (interleukin 10): implicated via orthology, IEA based on IL10 (Hsa) | marker, IEP PMID:18524391; IEP PMID:14500471
- Rpl38l1 (ribosomal protein L38 like 1): implicated via orthology, IEA based on Rpl38 (Mmu)
- Fgfr1 (Fibroblast growth factor receptor 1): implicated via orthology, IEA based on Fgfr1 (Mmu)
- Muc5ac (mucin 5AC, oligomeric mucus/gel-forming): marker, IEP PMID:11425202 | marker via orthology, IEA based on MUC5AC (Hsa)
- Il22 (interleukin 22): marker, IEP PMID:27497403
- Il4r (interleukin 4 receptor): implicated, IMP PMID:12297806
- Nf2 (NF2, moesin-ezrin-radixin like (MERLIN) tumor suppressor): implicated via orthology, IEA based on Nf2 (Mmu)
- Mecom (MDS1 and EVI1 complex locus): implicated via orthology, IEA based on Mecom (Mmu)
- Tp73 (tumor protein p73): implicated via orthology, IEA based on Trp73 (Mmu)
- Cat (catalase): marker, IEP PMID:22173336
- Ctsb (cathepsin B): marker, IEP PMID:15179208
- Mbl2 (mannose binding lectin 2): implicated via orthology, IEA based on MBL2 (Hsa)
- Muc17 (mucin 17, cell surface associated): marker, IEP PMID:11576628
- Rpl38-ps9 (ribosomal protein L38, pseudogene 9): implicated via orthology, IEA based on Rpl38 (Mmu)
- Phex (phosphate regulating endopeptidase X-linked): implicated via orthology, IEA based on Phex (Mmu)
- Rela (RELA proto-oncogene, NF-kB subunit): marker via orthology, IEA based on RELA (Hsa)
- Rpl38l6 (ribosomal protein L38 like 6): implicated via orthology, IEA based on Rpl38 (Mmu)
- Vegfa (vascular endothelial growth factor A): marker, IEP PMID:22907120
- C3 (complement C3): marker via orthology, IEA based on C3 (Hsa)
- Nisch (nischarin): implicated via orthology, IEA based on Nisch (Mmu)
- Ctsl (cathepsin L): marker, IEP PMID:15179208
- Bpifa1 (BPI fold containing family A, member 1): implicated via orthology, IEA based on Bpifa1 (Mmu)
- E2f4 (E2F transcription factor 4): implicated via orthology, IEA based on E2f4 (Mmu)
- Idua (alpha-L-iduronidase): implicated via orthology, IEA based on Idua (Mmu)
- Tlr2 (toll-like receptor 2): marker via orthology, IEA based on TLR2 (Hsa)
- Sall4 (spalt-like transcription factor 4): implicated via orthology, IEA based on Sall4 (Mmu)
- Il4 (interleukin 4): marker, IEP PMID:18975780
- Pth (parathyroid hormone): marker via orthology, IEA based on PTH (Hsa)
- Dnah5 (dynein, axonemal, heavy chain 5): implicated via orthology, IEA based on Dnah5 (Mmu)
- Lmna (lamin A/C): implicated via orthology, IEA based on Lmna (Mmu)
- Naglu (N-acetyl-alpha-glucosaminidase): implicated via orthology, IEA based on Naglu (Mmu)
- Sh3pxd2b (SH3 and PX domains 2B): implicated via orthology, IEA based on Sh3pxd2b (Mmu)
- Scnn1a (sodium channel epithelial 1 subunit alpha): marker, IEP PMID:19732969
- Scgb1a1 (secretoglobin family 1A member 1): marker, IEP PMID:15799573
- Il17a (interleukin 17A): marker, IEP PMID:27497403
- Kdr (kinase insert domain receptor): marker, IEP PMID:12875575
- Cx3cr1 (C-X3-C motif chemokine receptor 1): implicated via orthology, IEA based on CX3CR1 (Hsa)
- Edaradd (EDAR associated via death domain): implicated, IAGP PMID:31028034
- Il1b (interleukin 1 beta): marker, IEP PMID:22173336
- Scnn1g (sodium channel epithelial 1 subunit gamma): marker, IEP PMID:19732969
- Rpl38l3 (ribosomal protein L38 like 3): implicated via orthology, IEA based on Rpl38 (Mmu)
- Crp (C-reactive protein): marker via orthology, IEA based on CRP (Hsa)
- Enpp1 (ectonucleotide pyrophosphatase/phosphodiesterase 1): implicated via orthology, IEA based on Enpp1 (Mmu)
- Fbxo11 (F-box protein 11): implicated via orthology, IEA based on Fbxo11 (Mmu)
- Rpl38l4 (ribosomal protein L38 like 4): implicated via orthology, IEA based on Rpl38 (Mmu)
- Scn2b (sodium voltage-gated channel beta subunit 2): marker, IEP PMID:12206256
